Organism: Homo sapiens
Source: Probes & Drugs

Targets (4):
- MAPK10 (mitogen-activated protein kinase 10): inhibitor; biochemical pActivity 5.83
- PRKCB (protein kinase C beta): biochemical pActivity 5.8
- ILK (integrin linked kinase): inhibitor; biochemical pActivity 5.8
- PRKCG (protein kinase C gamma): biochemical pActivity 5.8

Compound: RO0317597-000
